# SPI1 20517297 CHIPSEQ HL60 HUMAN

Organism: Homo sapiens
Source: ChEA3, literature ChIP-seq library
Content: genes bound by the factor in one published ChIP-seq study

Putative targets (1158):
HSPB8, MSMP, UGCG, SNX10, SDHAF1, CHRNA2, ZNF668, RGS14, ZBTB14, RAB42, MIR192, NAT10, SLC71A1, FAM110D, H4C3, SLC7A5P2, RUBCN, FMO2, MIR340, JAGN1, MRAP, MIR553, RPL15, AHNAK, NHP2,
GIMAP6, ALDH1L1, SIRPB2, GPR6, IPPK, CBY1, SNX27, SLC2A3, TPTE2, EGLN3, MAS1, SYTL2, CASP9, FCHSD2, DLG4, PADI4, LPIN1, SNRNP40, SPATA1, TP63, AQP10, DHX57, OR4N5, MYL12A, SNORD19B,
RSPH4A, APEX1, RPS24, SNORA55, CD9, UBE2Q2, TOP1P2, OR10J3, MACO1, CALU, SLC22A11, RPS14, DAGLB, MYH7B, NUCB1, MT1X, POMC, ZNF225, LMNA, ENTPD3, HNF4A, PROP1, SMTNL2, SGSM2, XK,
SUFU, PIRT, TGFBR2, GNL3, NR5A1, KCNB1, DNASE1L1, LIN9, MED12, B3GAT3, ZNF688, KRT71, TAOK2, CFAP65, HEG1, TRPM5, PNMA8B, IRAK4, HPDL, DUSP5, ASAP3, PVT1, RASSF2, OR6C65, ADAMTS13,
DPY30, TTYH2, SYNGR4, FLACC1, HDAC4, MRPL11, NUDT21, TKT, ITGA2, AUH, MICAL2, RNF2, ZNF292, UBN1, GPR87, PRPF19, CDCA8, ANKRD12, DTNBP1, KIAA1671, DEFB128, SNORD113-9, GSTT1, PF4, PA2G4,
NDFIP2, ACCS, H2AC16, CMTM5, PIAS1, NELL2, AGMAT, ATOSB, MORN3, RILPL2, CRLF2, NECTIN1, GPBAR1, CREB3L1, PPP1R1C, OR10K2, TULP1, WNT10A, USH1G, PRNT, ZNF689, SYNPO2L, TRIM43, E2F6, SMO,
ITGB6, NIM1K, KPRP, SF3A2, HIVEP2, CCAR1, TIGIT, IL33, PLEKHH3, TSEN34, LMTK3, PHC1, RBM23, NOSTRIN, GTPBP3, F13B, MTG2, OR6N1, WDR81, AGAP6, LCE2A, TRIM66, PIWIL4, RORC, INPP5A,
TAFA2, GRPEL2, CFHR2, COQ8A, SNAR-B2, NETO1, CMTR1, CLK4, EMC3, POM121L4P, SPR, MIR1237, NDUFS8, MMP11, ATP5MG, TEAD3, TSHZ1, GET4, SELENON, POLR1G, MESD, PRLH, LRRN4, IL36G, FOXC2,
SLC43A2, PTPRJ, ADO, DHRS7B, TNIP1, FXYD2, SALL2, NSFL1C, FLT1, NBPF6, POU1F1, JAK1, TAB1, MKNK2, ZNF354A, KCNN1, BDH2, KAZALD1, PRR7, ADAMTSL2, SERPINA4, HLCS, RAD54L2, TECR, ASTE1,
MAGOH, SMAGP, TBC1D10C, EN2, COL20A1, DOHH, CC2D2A, EBNA1BP2, TMEM132E, ACAA1, CAPZA1, H3C15, TICAM1, MGP, TXNDC5, TMEM132A, DIS3L, IER3IP1, FOSL2, ADRA1B, SUCLG2, BEND6, OR8D1, HMGB3P1, CDH5,
SETD3, KDELR1, SHF, CCT6A2P, CEP78, PDLIM5, SERBP1, GLS2, ECM2, TAF8, KIAA1191, PRSS35, EPYC, ZNF780B, PYGO2, AKR1C4, USP32, EPO, LRRC37A, FBXO2, SGSM1, PTX4, MIR590, ABCA7, SNORA68,
DBF4B, OXA1L, HOXB8, TOP1, TRNP1, DAGLA, NIPBL, TSSK6, TJAP1, PPP2R5D, FAM163B, PRDM1, PGAP2, TTC33, NT5C1A, NPPB, B3GNT7, CFHR4, EIF2S2, CACNA2D4, NAE1, SAMM50, AMFR, HYAL1, EIF4E1B,
ZBTB6, TMBIM1, RPL11, CXCL3, RUNX3, GPATCH1, PIGN, GLIPR2, SERTAD1, TAOK3, SENP7, RETREG3, CLDN1, FAM86C1P, NIPSNAP1, LGALS1, ZMAT3, HCRT, ZNF787, ABCC10, UBXN7, LAMB1, USP38, CEACAM18, GFM2,
TNS2, TMCC3, PIK3R2, SYT11, LILRB2, SNORD74, TRPC2, SF3A1, MAD1L1, ZC3H10, TCTN1, MVB12A, PDIA6, MUC17, CWF19L2, COG4, TRIM25, ANKRD16, CHIA, PFKL, ATL3, ARPP21, SNORA52, TEX10, GHSR,
MAGT1, LMNB1, HOXA7, RGL1, CFD, AMPH, FOXN3, MRPL38, CALHM3, PPM1N, ZHX1, FRZB, IQCN, FAM47A, PACS2, UNC5CL, TMEM270, CNKSR1, NSF, XRCC6, ATAD1, CROCC, RHEB, LDB1, CLEC4D,
XPOT, GOLGA6B, MIR181A2, SLC4A1, OR52B6, SLC38A3, FBXO36, SOCS5, HSD3B7, RMDN2, SMAD2, CUEDC2, USHBP1, MSH2, MICU1, PTGIR, PDLIM3, LRRC2, GRIN2C, SIRPA, MUCL1, CENPH, CD14, YWHAB, MIR519E,
RERE, KHDRBS1, MITD1, TMEM207, CFHR1, TAB2, QTMAN, SNORA80E, ARHGAP10, RPL23AP7, NOS2, HAR1A, CDK5R2, ROBO3, CCL4, PROKR1, MMP24, SP100, HECTD1, SNAR-A6, CPNE1, WDR18, CES2, RRP12, C5,
FANK1, MYSM1, DSPP, MNAT1, PLIN1, BCKDK, TIPE1, EID2, STAM2, CKLF, ADAMTS10, ACTA2, PGPEP1, STK10, ZBED5, SNX33, FAM171A2, BRDT, OR10H4, CXXC5, MCM10, AHDC1, P2RY1, EP300, MRPS2,
TFAP2E, MYBPC3, SCARNA20, MKKS, RNF17, ELOA, PXK, PPIL3, SLC22A17, GATA2, LYPLA2, COL6A4P2, CBX8, ELOB, GSDMC, MAEA, RSPRY1, CCDC141, NDUFC2, MFSD6L, HAT1, RGPD6, ARRB2, AGTPBP1, MAN2A1,
KCNA3, PIGO, SLC25A2, CTIF, SCARNA10, PDRG1, P2RX6P, DPY19L2, MYEOV, UBALD1, EZR, TNP2, PDAP1, NFX1, OR10Z1, ADAD1, BLVRA, CBLN1, KCNJ13, SLIT3, ACTB, FGF17, CANX, TBX1, ENY2,
NPPC, SOCS3, CLIC4, MKS1, OR13C9, MIR9-1, SST, SART1, OR6C3, MRPL40, DSCC1, ZBTB20, MAT1A, RUVBL2, CDK17, PALB2, SOX7, KCNK16, TM7SF2, NCAPH, MAP3K13, CUX1, C3, ANKRD22, RAB11B,
PYHIN1, ISG20, GRIN2A, MAP7D1, GET3, CNN2, SAMD3, IGDCC3, DENND2A, GALNT18, INPP5E, ALG1L2, UCP3, ESPL1, PIH1D1, VWCE, MIGA2, TLR7, FERMT3, PHYHD1, TWF2, TCOF1, RPL7L1, CMAHP, NCR2,
IFNA13, TNFAIP1, LRRC69, CARNS1, SLC71A3P, UCHL3, HAUS1, CCDC30, DPH1, MYO7A, CIAO2B, RBSN, RAD51AP2, PRKX, CCDC42, NENF, PPP1CB, HS3ST3B1, CYP27A1, TRIM14, FARSB, RFX8, SPCS2, PIF1, UBTD1,
SNAR-E, IFNGR1, LENG8, CACNA1I, TMEM88, SLC38A1, GUSB, PGM2, ZNF593, COL8A2, LPAR5, ILK, SHKBP1, PRKCSH, ZFP69, TRPM2, CTDNEP1, EPHA2, BPIFA4P, CEP290, OR10T2, LAMC1, N4BP3, TPX2, CTBS,
KCTD4, DENND1C, OVGP1, G0S2, URB1, FRMD4B, ACTG2, PLEKHJ1, AKR7A3, NUDT19, ARID1A, AEN, PRRG2, CNOT6L, FCER1A, DGKD, RRP9, OTOP3, SLC4A1AP, ZAR1, RPP14, AP1S2, SMARCA5, TMEM191A, DCD,
BIN3-IT1, CARD8, IL22RA1, GPR4, ZNF432, EPGN, ECI2, RUFY1, PEX7, PPP4C, LPL, TMEM72, VKORC1, OGT, TIMM50, GSTM1, BCL2L2, RNF144A, ZNF384, LSP1, CBFB, CEACAM20, KCNE1, ACSM4, TAAR8,
KRT16, ZNF609, PRDX2, AK5, MOB1B, ATP2A3, ACP3, CFAP97, DMBX1, ABCG1, PLEKHA4, ALB, PGLYRP1, KCNE5, RNF8, SLC28A2, ZNF180, BCL2L14, OR52K2, H3C2, S100A7P3, POLD1, PCDH12, PTHLH, OR1J2,
MB, GRK2, PRM2, KPNA6, H2AC12, SAXO2, RASEF, NPTXR, PRMT8, MIR1913, SPTA1, MEGF9, KRT72, PRKAG2, CIMAP1A, MCM6, ANKRD44, MTMR2, XRCC1, OR8G5, GJA9, HS3ST1, PI16, MAF1, RIMS4,
MECP2, LMOD1, LDLRAD1, HSPA13, IQCH, WDR35, NSMCE1, VPS8, ACRBP, CPAMD8, SIPA1L2, LPCAT2, HSDL2, COPS2, ZNF641, SLC17A7, DEDD, SUGT1P1, GOLGA6D, PTGR3, STOML3, IGFL1, GAS2L2, GRK6, MIR548Q,
TLR2, CTXN1, PPP1R3C, ZKSCAN4, KLF16, GPATCH11, PCYT1A, ATL1, STX7, TARS1, DOLPP1, FTSJ3, FBXO8, CD300LF, CORO2B, KCP, MIR132, GFUS, SRSF12, CNKSR3, SLC13A3, PAOX, SEMG2, SH2D6, SERPINA5,
RSPH1, LRRC55, IMPA2, TREM2, ATP6V1A, PSKH1, MSN, STBD1, CAVIN4, ASCL4, NOP16, TMEM14B, PTGDR2, MAN2B1, PA2G4P4, EFHC1, TTLL3, FBXL13, MS4A4A, SYT12, ATPSCKMT, MIR1296, CLPB, TLR9, HERC3,
DLGAP1-AS1, KRTAP8-1, HK2, UPB1, SLC11A1, MEFV, POTED, H2BC18, CD1D, CDK5RAP2, FCSK, GLRX3, LTBP2, SYNGR1, CCNDBP1, NOL9, DUOXA2, PPA2, RWDD4, TENT5B, HRNR, IFITM3, DNMT1, ZNF195, FAM138B,
LYZL6, NDUFB3, RTL1, MIR1293, VAPA, CNRIP1, TIFAB, ZNF594, JUND, KLHL31, TXNDC11, FRS3, STK11, LY86, RBM14, FBP1, ANGPTL6, MTMR12, SMC6, OR1F1, CLRN1, PGP, HPRT1, GPR21, FBRS,
GNA15, TAF7L, ZC3H4, NAALADL1, F2RL1, TUBG1, SLC35G5, RAPGEF1, ADNP, H4C8, GTF2F1, MPC2, XPO7, YPEL3, HELT, TRIT1, MIR1470, SART3, KLHDC8A, PYROXD2, KRT34, SMS, ENTHD1, SUZ12, MIR302F,
ZNF442, GUCA1C, RTKN, HIVEP3, SNX32, PVR, ADGRA1, ARF6, RCC1, KREMEN2, GPATCH3, URM1, NUP42, FEM1B, PCED1B, MGRN1, QRSL1, DSCR9, FUZ, UGT3A1, OR10A7, EXOSC2, CLEC12B, P3H3, PMF1,
FNDC3A, NXF5, PIK3CB, INPP5D, H4C16, TRIB2, PUS3, ALX3, EEIG1, STOM, DOCK11, ANO10, H2BC1, MIR1277, NDUFA3, PHF5A, HORMAD2, MRPS30, DHX40P1, FANCE, MATN4, IQCK, STIM1, PITX3, CMPK2,
UBE2L6, ERICH1, YJU2B, HPCAL4, ADGRB2, TNFRSF1A, SLC38A12, TLR10, DESI1, MS4A13, EPS15, SHC3, ADAP1, TBC1D14, MIR124-3, ZNF614, LINC00174, ARAP2, SNORD41, CAPN14, GTF3A, NAPSB, RALBP1, CAMK1, EMC1,
PTPN12, OGDH, GBP6, TIGD1, ZNF174, TMEM161A, IFNAR1, TRIM71, CNTNAP1, EEA1, BTNL9, MIR589, GPN2, EMC6, DPF2, MYO9B, TNNI1, GLE1, SNORD124, HPS5, STX1B, ALS2CL, P2RY8, EML6, PTGS1,
FAM43B, SDHAP1, OOSP2, MTMR9, SLC25A17, UFM1, JUNB, TMEM237, FBXO6, HRH1, GORASP1, STX4, NCF4, EXOC6, PPBPP2, MIR548H2, CIT, MIR196A2, FAM32A, IRF4, ZNF816, SNAP23, CYP1A1, RRAS, MIR203A,
LIN28A, DOCK8, TUFM, HRH3, RHOG, ALAS1, BICDL3P, SMARCC2, LDB3, CXCL2, CHST3, ITPRIP, CA4, TRIB1, ITGAM, CIDEC, RNU4ATAC, PBXIP1, HPCAL1, PLIN5, KRT18, SPNS2, CRTC3, ZC3H7B, SPINK2,
MIR1-2, AKR1D1, SCOC, LENEP, ZNF833P, EDNRB, TRMT61B, DTX4, MYOZ1, PCNX3, GMPR, FOXB2, CUL7, DSN1, CEBPE, SIGLEC16, ABHD2, CLEC10A, CRYGS, CAPZB, RPF1, OR5A2, HOXB9, SBNO1, ZNF277,
CRTAM, OR10H2, CIMIP2B, ANP32B, GNA11, GPR162, MIR214, SEC16A, APBB1, ZNF648, SPDYC, GSTO1, SZT2, FUT2, CAPN13, AP1B1, GPAT2, NHLRC2, SRPK1, SH2D3A, CATSPER4, TMEM61, LCE2C, RRP7A, DEPDC7,
TATDN1, SLBP, FRAT1, AGO3, CES1, NFASC, PGAM2, SOX12, RPPH1, MARCO, IFI16, AP2A1, MIR650, KRT1, SPRR1A, GAB2, RSPO4, CXCR6, CLEC2L, HEMK1, RAB3C, JMJD1C, MARCKS, CYP2U1, SCARB2,
ANTXR1, MYH14, ARFGAP1, DNAJC8, NAA15, CLMP, PRKCA, ZNF860, FNDC5, GLYATL2, ATG9B, IGLON5, SLC22A15, CAPN15, HHEX, LAMC2, ZNF564, SNRNP200, RHBDL1, CEP170, ATP5MF, TMEM106B, MACROD1, TBK1, MTMR4,
OBSCN, GALR1, CAPN1, FFAR4, POLRMT, TERF2, SCN4A, PI4KB, MAML1, CNP, SAR1A, ADAM15, FZD2, SLC5A7, TBC1D4, GSTM5, LRR1, MXD3, CCR1, CASTOR3P, ANKRD6, NOL6, ZNF512, CA7, LRP2,
KIF26A, MEMO1, MIR196B, DLX5, FOXK1, FHDC1, DBP, NUDT7, IL23A, CIITA, WNT2B, TNIP2, ANXA6, ZC3H12B, NR2F6, RAB6B, CSF2, SERHL, GIPC1, GALR3, PRPF38A, LRRC8B, LORICRIN, MYL12B, ARMC2,
SPI1, NPC1, SYNJ2, AFM, NALF1, DMAC2L, CNTN2, FBXO38
